Gene list: PMC3369932-pgen.1002751.s016.pdf-0-E2F2 E2F2
Species: Homo sapiens
Database: Enrichr library Rummagene transcription factors
Study: PMC3369932
Set type: gene sets mined from supplementary tables of open-access papers
Resource: https://rummagene.com/

Genes (10):
- CREB5 (cAMP responsive element binding protein 5)
- DIP2A (DIP2 acetate--CoA ligase A)
- LUZP1 (leucine zipper protein 1)
- MPDZ (multiple PDZ domain crumbs cell polarity complex component)
- NCOA3 (nuclear receptor coactivator 3)
- NHLH1 (nescient helix-loop-helix 1)
- RAPGEF1 (Rap guanine nucleotide exchange factor 1)
- RPL13A (ribosomal protein L13a)
- TNKS2 (tankyrase 2)
- ZBTB33 (zinc finger and BTB domain containing 33)
